Organism: Rattus norvegicus
Source: Rat Genome Database disease ontology annotations
Evidence codes: ISO sequence orthology

Genes annotated directly (1):
- Actg2 (actin gamma 2, smooth muscle): ISO from CTD PMID:22960657

Further genes annotated to more specific terms (7):
- Rrm2b (ribonucleotide reductase regulatory TP53 inducible subunit M2B)
- Tymp (thymidine phosphorylase)
- Lmod1 (leiomodin 1)
- Myh11 (myosin heavy chain 11)
- Myl9 (myosin light chain 9)
- Chrm3 (cholinergic receptor, muscarinic 3)
- Mylk (myosin light chain kinase)

Disease: Familial Visceral Myopathy
Identifier: DOID:9002025
Parent terms: is a intestinal pseudo-obstruction
Child terms with annotated genes: megacystis-microcolon-intestinal hypoperistalsis syndrome (6); mitochondrial DNA depletion syndrome 8b (2); autosomal dominant familial visceral neuropathy (1); Visceral Myopathy 2 (1)
